PFOCR Pathways 2023
Organism: Homo sapiens
Source: Enrichr
Each entry lists genes read from a pathway figure of a published paper.

## PMC7369697 F1
Genes: BAD, FOS, BRAF, ARAF, MCL1

## PMC3205057 F6
Genes: BAD, FAS, TRADD, CASP3, FADD

## PMC7472464 F7
Genes: FH, G6PD, G6PDX, ACY1, ACOD1, FLNB, CS

## PMC4392845 F1
Genes: IDH1, FH, IDH2, GLS, FLNB, CS, OGDH

## PMC6863093 F4
Genes: IK, RELA, CD160, BTLA, LTA, TRAF2

## PMC7185194 F6
Genes: RHEB, PDPK1, STAT3, MYC, RICTOR

## PMC7566900 F2
Genes: CAP1, FABP4, MAK, IL6R, CMKLR1, TLR4

## PMC7093717 F8
Genes: IL4, STAT6, GATA3, JAK3, JAK1, JAK2

## PMC5287922 F2
Genes: IL22, IL21, IL23R, STAT3, IL22B, IL12RB2, TYK2, IL12RB1

## PMC6997465 F1
Genes: TRPA1, MAK, NAV1, IL6R, TRPV1, TNF, NGF, MTOR

## PMC7230342 F4
Genes: RAD51, XRCC4, MRE11, ATM, BRCA2

## PMC7357716 F3
Genes: INSR, NR1I3, CA1, NOS3, CDH13, MAPK1, PDK1, SIRT1

## PMC7460884 F3
Genes: GRAMD1B, VAPA, VAPB, NPC2, NPC1

## PMC7663135 F3
Genes: NR1I3, CA1, ATG16L1, TFEB, ROS1, EEA1

## PMC5923449 F2
Genes: SRC, EGF, JUN, TAB2, TAB1

## PMC7851145 F1
Genes: MAG, LCAT, PLD2, PLD1, LPA

## PMC7564998 F1
Genes: FUS, ATXN2, SETX, VCP, VAPB, ALS2, NEFH

## PMC6359191 F1
Genes: IL11, EGF, IL6, WNT3A, IGF1, SOST, WNT1

## PMC6899468 F4
Genes: TRADD, NLRP3, TNF, TRAF2, IL18

## PMC5728441 F1
Genes: HRK, BIK, BAD, BAX, BID

## PMC7522204 F5
Genes: SYNGR2, SRC, GNAQ, ARRB2, PGR, EGFR

## PMC7226813 F5
Genes: ATF2, CYLD, JUN, SHH, FOS, MALT1

## PMC6499694 F7
Genes: PHLPP1, RHEB, TDP2, ATM, PDK1, NGF

## PMC7465096 F8
Genes: MYD88, TRAF6, IRF3, IRAK1, MAK, TRAF2, TLR4, SOD2

## PMC7427806 F5
Genes: CXCR5, GAPDH-PS15, TRAF2, NLK, EZH2, GAPDH, RELB, ICOS

## PMC7563617 F5
Genes: FDPS, SQLE, GGPS1, KLHL27, HMGCR, MTOR

## PMC6715524 F4
Genes: RNF168, L3MBTL1, HDAC1, HDAC2, MBTD1, BRCA1, BARD1

## PMC7272522 F2
Genes: KEAP1, ARNT, AHR, SOD3, SOD1, SOD2

## PMC2909379 F3
Genes: LEF1, CDX4, CDX2, HOXC13, HOXB8

## PMC3481051 F3
Genes: TF, XPO5, IST1, TRF, VHL, AKT2

## PMC7802216 F5
Genes: LIMK1, CDH2, PICK1, RAC1, CDC42

## PMC7556029 F3
Genes: MYD88, IFNG, NLRP3, CCL2, CXCL1

## PMC7096357 F1
Genes: LATS2, LATS1, MOB2, STK38, MOB4

## PMC7605288 F1
Genes: GSK3B, APC, CDX2, CDK2, AXIN2, ATM, NANOG, MTOR

## PMC7317437 F5
Genes: SMAD2, IRS1, BNIP3, IGF1, MSTN, MTOR

## PMC7503576 F1
Genes: CYP27A1, GCA, CYP7B1, CYP7A1, CYP8B1

## PMC7536068 F1
Genes: KL, ATG3, ATG7, ATG5, ATG12

## PMC7295046 F9
Genes: FABP5, MAG, FASN, VEGFC, TWIST1, MMP9

## PMC3910266 F2
Genes: NR1I3, CA1, NOD1, RIPK2, RAC1, NFATC1, CDC42

## PMC7946937 F4
Genes: XBP1, BUD31, MYC, CDK1, PRKDC

